Organism: Macaca mulatta
Source: Gene Ontology annotations
Aspect: molecular function
Evidence codes: IEA electronic annotation

Genes annotated directly (1):
- COQ3 (coenzyme Q3, methyltransferase): enables, IEA

GO term: 3-demethylubiquinone 3-O-methyltransferase activity
Catalysis of the reaction: a 3-demethylubiquinone + S-adenosyl-L-methionine = a ubiquinone + S-adenosyl-L-homocysteine.
Identifier: GO:0120537
Parent terms: is a O-methyltransferase activity; is a S-adenosylmethionine-dependent methyltransferase activity
